# DVE

Organism: Caenorhabditis elegans
Source: WormBase anatomy annotations

Neuron class of one male-specific neuron, cell body in dorsorectal ganglion.

Genes expressed here (1):
- seb-3 (G_PROTEIN_RECEP_F2_4 domain-containing protein): WBPaper00049735

Identifier: WBbt:0004820
Parent terms: is a interneuron; is a male-specific
